PC(20:0/14:0)
Homo sapiens, Harmonizome dataset HMDB Metabolites of Enzymes

Link: http://www.hmdb.ca/metabolites/HMDB08262
Set type: metabolite
Association: protein-metabolite associations by manual literature curation
Measurement: association by literature curation

Genes (77):
- ABCB4 (ATP binding cassette subfamily B member 4)
- APOA5 (apolipoprotein A5)
- ARFGAP1 (ARF GTPase activating protein 1)
- ATP10A (ATPase phospholipid transporting 10A (putative))
- ATP10B (ATPase phospholipid transporting 10B (putative))
- ATP10D (ATPase phospholipid transporting 10D (putative))
- ATP11A (ATPase phospholipid transporting 11A)
- ATP11B (ATPase phospholipid transporting 11B (putative))
- ATP11C (ATPase phospholipid transporting 11C (ATP11C blood group))
- ATP8A1 (ATPase phospholipid transporting 8A1)
- ATP8A2 (ATPase phospholipid transporting 8A2)
- ATP8B1 (ATPase phospholipid transporting 8B1)
- ATP8B2 (ATPase phospholipid transporting 8B2)
- ATP8B3 (ATPase phospholipid transporting 8B3)
- ATP8B4 (ATPase phospholipid transporting 8B4 (putative))
- ATP9A (ATPase phospholipid transporting 9A)
- BDH1 (3-hydroxybutyrate dehydrogenase 1)
- CEPT1 (choline/ethanolamine phosphotransferase 1)
- CHKA (choline kinase alpha)
- CHPT1 (choline phosphotransferase 1)
- CLC (Charcot-Leyden crystal galectin)
- LCAT (lecithin-cholesterol acyltransferase)
- LPCAT1 (lysophosphatidylcholine acyltransferase 1)
- LPCAT2 (lysophosphatidylcholine acyltransferase 2)
- LPCAT3 (lysophosphatidylcholine acyltransferase 3)
- LRAT (lecithin retinol acyltransferase)
- LYPLA1 (lysophospholipase 1)
- LYPLA2 (lysophospholipase 2)
- MOGAT2 (monoacylglycerol O-acyltransferase 2)
- PCTP (phosphatidylcholine transfer protein)
- PCYT1A (phosphate cytidylyltransferase 1A, choline)
- PCYT1B (phosphate cytidylyltransferase 1B, choline)
- PEBP1 (phosphatidylethanolamine binding protein 1)
- PEBP4 (phosphatidylethanolamine binding protein 4)
- PEMT (phosphatidylethanolamine N-methyltransferase)
- PITPNA (phosphatidylinositol transfer protein alpha)
- PITPNB (phosphatidylinositol transfer protein beta)
- PITPNM1 (phosphatidylinositol transfer protein membrane associated 1)
- PITPNM2 (phosphatidylinositol transfer protein membrane associated 2)
- PITPNM3 (PITPNM family member 3)
- PLA2G10 (phospholipase A2 group X)
- PLA2G12A (phospholipase A2 group XIIA)
- PLA2G12B (phospholipase A2 group XIIB)
- PLA2G15 (phospholipase A2 group XV)
- PLA2G1B (phospholipase A2 group IB)
- PLA2G2A (phospholipase A2 group IIA)
- PLA2G2C (phospholipase A2 group IIC)
- PLA2G2D (phospholipase A2 group IID)
- PLA2G2E (phospholipase A2 group IIE)
- PLA2G2F (phospholipase A2 group IIF)
- PLA2G3 (phospholipase A2 group III)
- PLA2G4A (phospholipase A2 group IVA)
- PLA2G4B (phospholipase A2 group IVB)
- PLA2G4C (phospholipase A2 group IVC)
- PLA2G4D (phospholipase A2 group IVD)
- PLA2G4E (phospholipase A2 group IVE)
- PLA2G4F (phospholipase A2 group IVF)
- PLA2G5 (phospholipase A2 group V)
- PLA2G6 (phospholipase A2 group VI)
- PLB1 (phospholipase B1)
- PLCD3 (phospholipase C delta 3)
- PLD1 (phospholipase D1)
- PLD2 (phospholipase D2)
- PLD3 (phospholipase D family member 3)
- PLD4 (phospholipase D family member 4)
- PLD6 (phospholipase D family member 6)
- PLSCR1 (phospholipid scramblase 1)
- PLSCR2 (phospholipid scramblase 2)
- PLSCR3 (phospholipid scramblase 3)
- PLSCR4 (phospholipid scramblase 4)
- PLSCR5 (phospholipid scramblase family member 5)
- PLTP (phospholipid transfer protein)
- PNPLA6 (patatin like domain 6, lysophospholipase)
- PTDSS1 (phosphatidylserine synthase 1)
- SCGB1A1 (secretoglobin family 1A member 1)
- SGMS1 (sphingomyelin synthase 1)
- SGMS2 (sphingomyelin synthase 2)
